Organism: Homo sapiens
Source: miEAA, miRTarBase mature

microRNAs (1):
hsa-miR-20a-5p

microRNA set: MAGOHB
